Gene-disease associations from all sources, text mining included, DisGeNET
Organism: Homo sapiens
Each line gives the genes, then the name.

H3-3A, CFC1 -> Mesocardia
SULF1, SLCO5A1 -> Mesomelia-synostoses syndrome
ESCO2 -> Mesomelic arm shortening
HOXD@, AFF3, SHOX -> Mesomelic dysplasia
GLI3, NEK1, TBX15 -> Mesomelic leg shortening
SHOX, TRIP11 -> Mesomelic short stature
GHR, SHOX, ASXL1 -> Mesomelic/rhizomelic limb shortening
CTNNB1, FGFR2 -> Mesonephroma
MSLN, GATA3 -> Mesothelial Neoplasms
MCAM, CTLA4 -> Mesothelioma malignant advanced
CTLA4 -> Mesothelioma malignant recurrent
ELF5, MAP3K3, ZFPM2, TNS3 -> Mesothelioma, Cystic
CPT2, ALDH5A1 -> Metabolic Disorder, Central Nervous System, Acquired
BTD, HNF4A, MMUT -> Metabolic Ketosis
SLC4A4, REN -> Metabolic acidosis, NAG, acidifying salts
SLC5A2, ABCG2 -> Metabolism and nutrition disorders
LRP5 -> Metacarpal diaphyseal endosteal sclerosis
MMP2, MAFB -> Metacarpal osteolysis
GDF5, NOG -> Metacarpophalangeal synostosis
PTPN11, DPEP1, EXT1, EXT2, IHH -> Metachondromatosis
PSAP -> Metachromatic Leukodystrophy due to Saposin B Deficiency
ARSA, PSAP, DEGS1 -> Metachromatic Leukodystrophy, Adult-Type (disorder)
ARSA, PSAP -> Metachromatic Leukodystrophy, Infant
ERCC2, ARSA, PSAP -> Metachromatic leukodystrophy variant
ARSA, PSAP -> Metachromatic leukodystrophy, juvenile type
TLE5, IS1 -> Metallosis
MMP13 -> Metaphyseal Anadysplasia 1
MMP9 -> Metaphyseal Anadysplasia 2
CWC27 -> Metaphyseal Chondrodysplasia with Retinitis Pigmentosa
RUNX2 -> Metaphyseal Dysplasia with Maxillary Hypoplasia and Brachydactyly
MMP13, MMP9 -> Metaphyseal anadysplasia
MMP13 -> Metaphyseal chondrodysplasia Spahr type
COL10A1, RMRP, HDAC6 -> Metaphyseal cupping of metacarpals
COL10A1, HDAC6 -> Metaphyseal cupping of proximal phalanges
COL2A1 -> Metaphyseal dappling
COL2A1 -> Metaphyseal enchondromatosis
LIFR -> Metaphyseal rarefaction
ATP7A, MATN3, KIAA0753, DYNC2H1 -> Metaphyseal spurs
MTAP, TONSL -> Metaphyseal striations
HPGD, MIRLET7C -> Metaplastic gastritis
